Transcription factor: SMAD9 (SMAD family member 9)
Species: Homo sapiens
Database: ChEA3, Enrichr query co-occurrence library
Content: the 300 genes that most often appear with the factor in gene lists submitted for enrichment analysis

Co-occurring genes (298):
DDR2, EGR1, ID1, DLEC1, ID4, ID3, NCOA3, ID2, SMAD6, FOS, PXDN, BHLHE40, IGFBP3, PCDHB16, SERPINB8, CCN2, FN1, IGFBP5, PTP4A3, ATOH8, LIFR, THBS1, AURKB, DPYSL2, HOOK2,
CXCL10, LPAR1, VCAN, JUN, TGFBR3, CYP1B1, TNS1, COL1A1, PLPP3, TNC, AKAP12, SEMA6D, LOX, TXNIP, HEY1, ADAMTS1, TINAGL1, LRIG1, LIMCH1, EPAS1, CDKN1A, PLAGL1, TGFB2, FGFR2, EGFR,
NFIA, SMAD7, SGK1, FZD9, PDGFRA, CELSR1, MEIS2, PDK4, MME, SLIT2, FBLN5, NPRL3, FST, PRUNE2, RUNX1T1, SERPINE2, SYNM, MAFB, SPARC, PIK3R1, SERPINE1, COL3A1, TGFBI, NDRG1, CAV1,
BMP2, KLF4, PPARG, EDIL3, COL5A1, VSIG2, CXXC1, COL1A2, CLU, MATN2, RCAN2, SLC7A11, NAV2, ATF3, MAP1B, MLF2, PDPK1, GSN, CPE, SFRP1, INHBA, HHAT, PTGS2, CXCL12, KIT,
SOX9, CADPS2, EDN1, METAP2, PLPPR3, CCND1, SMIM29, PRSS23, FGFR1, PROS1, SNAI2, CXCR4, DAB2, DCLK1, TIMP3, DCN, CYBRD1, PDE3A, ADM, DUSP12, THBS2, GATD3, KLF9, FMO4, TNFRSF19,
ACTA2, CHD6, C3, PLCB4, NPNT, FGFR3, MEF2C, CCDC80, PAPSS2, PPP1R3C, CDH11, NRP1, SLC7A2, EFEMP1, BMP4, LTBP1, BAMBI, ERRFI1, HMOX1, WNT5A, CDKN1C, EBF1, VEGFA, RBMS3, PLSCR4,
IRS1, PRNP, DDIT4, BTF3P11, COL5A2, NR2F1, MYC, GDF15, CCN1, SMAD3, FADS1, IGFBP6, GADD45B, VLDLR, MGLL, TAGLN, SLIT1, AHNAK, ABCA1, NFIB, KCTD12, JAG1, LOXL2, FOSL2, ZEB2,
TGM2, POSTN, CNTN1, PCDH7, HTRA1, ALDH1A1, NR4A1, COL4A1, DACH1, CPA4, CHEK2, ITGB8, ENC1, ANGPTL4, PGF, VIM, COL4A2, MRC2, SDC2, SULF1, HOOK1, RORA, PLCE1, GASK1B, TMTC1,
CALD1, EDNRB, PARM1, EMP1, ANGPT1, FOXO1, ANXA1, PLOD2, POLR2D, PMEPA1, CD44, PRKCSH, EGR2, ENPP2, MAMDC2, FOXP2, ZFHX3, POPDC1, NRN1, KCNMA1, SELENOP, ANK2, SOCS2, EPHA4, NR2F2,
SORBS2, NTRK2, NR3C1, SEMA3C, COL12A1, ETV5, BHLHE41, IRS2, LPL, BCL6, HMCN1, PAPPA, MET, CFH, MYLK, ZBTB16, KITLG, ROBO2, PRKG1, FLNC, BTG2, DPP4, DUSP6, NEDD9, CDH2,
DPYSL3, FBN1, PTN, OSER1, SORBS1, SCARA3, ABAT, ROBO1, MCC, THRB, FSTL1, IL1R1, CACNA1A, NT5E, LMO7, FBXO32, SLC40A1, FAT4, RELN, ARID5B, PHLDA1, GLIS3, FZD7, NFIX, AFF3,
LRP4, DHRS3, NCAM1, DACT1, SLC4A4, UTRN, TIMP2, FZD1, DKK3, TGFBR2, GJA1, IGF1, TPM1, COLEC12, EFNA2, PKN1, PDLIM3, SAMD5, GHR, SYNE1, HECA, SPRY1, S1PR1
